USP50
Homo sapiens, miEAA, NPInter mature

microRNAs (4):
hsa-miR-221-3p, hsa-miR-28-3p, hsa-miR-3139, hsa-miR-708-3p
